nitroxoline
Homo sapiens, DrugCentral

Targets (4):
- CTSB (cathepsin B): pKi 4.4; enzyme
- PTGS2 (prostaglandin-endoperoxide synthase 2): pKi 6; enzyme
- BRD4 (bromodomain containing 4): pIC50 6.01; unclassified
- METAP2 (methionyl aminopeptidase 2): pIC50 7.26; enzyme
